Organism: Drosophila melanogaster
Source: FlyEnrichr library GO Biological Process GeneRIF Predicted zscore
Set type: genes predicted for the term from their co-expression with genes already linked to it

Genes (53):
2mit, 5-HT1A, ab, AGO1, Alk, aPKC, CaMKII, chn, Cip4, Csp, dac, dlg1, Dlip3, dunk, eIF4EHP, emc, Eph, Ephrin, exd, fwe, Galphao, heph, Lar, Lis-1, Lrp4,
mGluR, miple1, Nep3, Nlg3, noc, pho, Pka-C1, Pur-alpha, RabX4, Rbfox1, rl, Rtnl1, Schip1, Sema1a, Sema2b, Shal, sinu, Snap25, sr, Sxl, Syt4, Ten-a, ths, toy, Traf6,
wit, wnd, Zyx

Gene list: regulation of BMP secretion (GO:2001284)
